# Shock, Septic

Organism: Homo sapiens
Source: miEAA, HMDD precursor

microRNAs (4):
hsa-mir-182 hsa-mir-203a hsa-mir-211 hsa-mir-222
